Relations of Homo sapiens ANKS1B in MSigDB transcription factor motif sets, through Pathway Commons

ANKS1B has its expression controlled by ALX1; BPTF; CEBPA; CEBPG; CREB1; DBP; E4F1; FOXJ1; FOXN1; FOXO4; GATA1; GATA3; GATA6; GTF2A1; GTF2A2; HNF1A; HOXA9; IL10; KAT2B; LEF1; LMO2; MAFG; MEF2A; MEIS1; NFE2L1.
ANKS1B has its expression controlled by PAX2; PAX4; POU1F1; POU2F1; POU3F2; PPARA; SMAD3; SMAD4; SRY; STAT5A; TBP; TCF4; TGIF1; TRAF4; VSX1; ZHX2.